transient neonatal diabetes mellitus 1
Homo sapiens, Rat Genome Database disease ontology annotations

A transient neonatal diabetes mellitus that has material basis in overexpression of the paternal allele of the imprinted locus at chromosome 6q24, which contains only 2 expressed genes, PLAGL1 and HYMAI.

Identifier: DOID:0061173
Synonyms: 6q24-related diabetes mellitus; 6q24-related transient neonatal diabetes mellitus; 6q24-Tndm; TNDM1; TNDM type 1
Parent terms: is a transient neonatal diabetes mellitus
Evidence codes: EXP inferred from experiment; IAGP association of genotype and phenotype

Genes annotated directly (3):
- HYMAI (hydatidiform mole associated and imprinted): EXP from CTD
- PLAGL1 (PLAG1 like zinc finger 1): EXP from CTD
- ZFP57 (ZFP57 zinc finger protein): EXP from CTD; IAGP from ClinVar; IAGP from OMIM; 6 more
